Histamine/peptide leukotriene release (His/p-LT rele)
Therapeutic Target Database, clinical trial target



Drugs by highest clinical status
Phase 3: Quinotolast (modulator)
